Organism: Rattus norvegicus
Source: miEAA, GO Annotations indirect mature

microRNAs (2):
rno-miR-190a-5p, rno-miR-27b-3p

microRNA set: helper T cell extravasation (GO:0035684)
